Organism: Mus musculus
Source: Alliance of Genome Resources curated wild-type expression
Aspect: anatomical structure

Genes expressed here (23):
- Barx2 (BarH-like homeobox 2): (TS19, RNA in situ) PMID:15800003
- Bhlha9 (basic helix-loop-helix family, member a9): (TS19, knock-in reporter) PMID:24852374
- Bmp2 (bone morphogenetic protein 2): (TS19, RNA in situ) PMID:9671585; (TS19, RNA in situ) PMID:16207730
- Col2a1 (collagen, type II, alpha 1): (TS19, RNA in situ) PMID:22708793
- Cyp26a1 (cytochrome P450, family 26, subfamily a, polypeptide 1): (TS19, RNA in situ) PMID:9250660
- Cyp26b1 (cytochrome P450, family 26, subfamily b, polypeptide 1): (TS19, RNA in situ) PMID:11520679
- Efna3 (ephrin A3): (TS19, RNA in situ) PMID:16466970
- Efnb1 (ephrin B1): (TS19, RNA in situ) PMID:8903354
- Epha2 (Eph receptor A2): (TS19, immunohistochemistry) PMID:8183555
- Evx2 (even-skipped homeobox 2): (TS19, RNA in situ) PMID:8978698
- Gli3 (GLI-Kruppel family member GLI3): (TS19, RNA in situ) PMID:31169497
- Glis3 (GLIS family zinc finger 3): (TS19, RNA in situ) PMID:14500813
- Hoxa13 (homeobox A13): (TS19, knock-in reporter) PMID:20034107; (TS19, RNA in situ) PMID:15733672
- Hoxd11 (homeobox D11): (TS19, RNA in situ) PMID:22708793
- Hoxd12 (homeobox D12): (TS19, RNA in situ) PMID:9342042; (TS19, RNA in situ) PMID:22708793
- Hoxd13 (homeobox D13): (TS19, immunohistochemistry) PMID:11543619; (TS19, RNA in situ) PMID:9342042; 2 more
- Irx1 (Iroquois homeobox 1): (TS19, RNA in situ) PMID:11472848
- Mir140 (microRNA 140): (TS19, RNA in situ) PMID:16828749
- Mmp17 (matrix metallopeptidase 17): (TS19, knock-in reporter) PMID:28926609
- Papss2 (3'-phosphoadenosine 5'-phosphosulfate synthase 2): (TS19, RNA in situ) PMID:17436279
- Pax9 (paired box 9): (TS19, RNA in situ) PMID:7649395
- Shh (sonic hedgehog signaling molecule): (TS19, RNA in situ) PMID:7916661
- Sox9 (SRY (sex determining region Y)-box 9): (TS19, RNA in situ) PMID:22708793

Further genes annotated to more specific terms (64):
- Cpa2 (carboxypeptidase A2, pancreatic)
- Tbx2 (T-box 2)
- Wif1 (Wnt inhibitory factor 1)
- Aldh1a2 (aldehyde dehydrogenase family 1, subfamily A2)
- Axin2 (axin 2)
- Foxn2 (forkhead box N2)
- Neo1 (neogenin)
- Kirrel3 (kirre like nephrin family adhesion molecule 3)
- Dcx (doublecortin)
- Fgf8 (fibroblast growth factor 8)
- Mid1ip1 (Mid1 interacting protein 1 (gastrulation specific G12-like (zebrafish)))
- Fgf20 (fibroblast growth factor 20)
- Dlx5 (distal-less homeobox 5)
- Msx2 (msh homeobox 2)
- Krt14 (keratin 14)
- Dlx2 (distal-less homeobox 2)
- Kirrel1 (kirre like nephrin family adhesion molecule 1)
- Nav2 (neuron navigator 2)
- Dkk1 (dickkopf WNT signaling pathway inhibitor 1)
- Igfbp5 (insulin-like growth factor binding protein 5)
- Gja1 (gap junction protein, alpha 1)
- Zfp503 (zinc finger protein 503)
- Sall1 (spalt like transcription factor 1)
- Etl4 (enhancer trap locus 4)
- Bmp4 (bone morphogenetic protein 4)
- Pcsk6 (proprotein convertase subtilisin/kexin type 6)
- Grem1 (gremlin 1, DAN family BMP antagonist)
- Bmp7 (bone morphogenetic protein 7)
- Hoxc11 (homeobox C11)
- Pcsk5 (proprotein convertase subtilisin/kexin type 5)
- Pitx1 (paired-like homeodomain transcription factor 1)
- Cdh1 (cadherin 1)
- Fgf9 (fibroblast growth factor 9)
- Tbx3 (T-box 3)
- Hoxc9 (homeobox C9)
- Irx2 (Iroquois homeobox 2)
- Snap91 (synaptosomal-associated protein 91)
- Kcnh2 (potassium voltage-gated channel, subfamily H (eag-related), member 2)
- Sp6 (trans-acting transcription factor 6)
- Arhgap31 (Rho GTPase activating protein 31)
- Fgf17 (fibroblast growth factor 17)
- Fras1 (Fraser extracellular matrix complex subunit 1)
- Jag1 (jagged 1)
- Dbx2 (developing brain homeobox 2)
- Msx1 (msh homeobox 1)
- Wnt5a (WNT family member 5A)
- Plxdc2 (plexin domain containing 2)
- Zic5 (zinc finger protein of the cerebellum 5)
- En1 (engrailed 1)
- Fgf4 (fibroblast growth factor 4)
- Dock6 (dedicator of cytokinesis 6)
- Casp3 (caspase 3)
- Notch1 (notch 1)
- Wnt11 (WNT family member 11)
- Wnt10b (WNT family member 10B)
- Rspo2 (R-spondin 2)
- Hoxc10 (homeobox C10)
- Dach1 (dachshund family transcription factor 1)
- Hoxc12 (homeobox C12)
- Wnt7a (WNT family member 7A)
- Adamts3 (ADAM metallopeptidase with thrombospondin type 1 motif 3)
- Lmx1b (LIM homeobox transcription factor 1 beta)
- Ran (RAN, member RAS oncogene family)
- Cdh3 (cadherin 3)

Structure: footplate
Identifier: EMAPA:17249
Parent terms: is a autopod; part of hindlimb bud
Child terms with annotated genes: footplate ectoderm (49); footplate mesenchyme (29)
